Set: MP:0008456 abnormal retinal rod cell outer segment morphology
Species: Mus musculus
Database: Enrichr library MGI Mammalian Phenotype 2017
Set type: genes associated with a phenotype

Genes (22):
Cabp4, Sag, Crx, Stra6, Grk1, Mfsd2a, Elovl4, Prom1, Fmr1, Prph2, Rom1, Gnat1, Rho, Rpe65, Pank2, Pde6d, Mef2d, Rdh12, Cngb1, Rpgr, Sema4a, Ntrk2
